Organism: Mus musculus
Source: Rat Genome Database disease ontology annotations
Evidence codes: IMP mutant phenotype; ISO sequence orthology

Genes annotated directly (3):
- Cd274 (CD274 antigen): treatment, ISO PMID:29058791
- Mbl2 (mannose-binding lectin (protein C) 2): susceptibility, ISO PMID:21592999
- Pdcd1 (programmed cell death 1): treatment, IMP PMID:29058791; ISO PMID:29058791

Disease: cryptococcal meningitis
A fungal meningitis that has material basis in Crypococcus fungal infection.
Identifier: DOID:0080159
Synonyms: cerebral cryptococcoses; Cerebral Cryptococcosis; Cryptococcal Meningitides; Granulomous Cerebral Cryptococcoses; Granulomous Cerebral Cryptococcosis; Toruloma
Parent terms: is a fungal meningitis; is a cryptococcosis
